Organism: Homo sapiens
Source: CellMarker 2.0
Tissue: Ileum
Condition: normal

Marker genes (3):
- FCGBP (Fc gamma binding protein): experiment (PMID 34309190)
- SPINK4 (serine peptidase inhibitor Kazal type 4): experiment (PMID 34309190)
- TFF3 (trefoil factor 3): experiment (PMID 34309190)

Cell type: Goblet cell, Ileum
Cell Ontology: CL:0000160
Papers: Single-cell transcriptomics reveals immune response of intestinal cell types to viral infection. Molecular systems biology 2021 (PMID 34309190)
